# ethylestrenol

Organism: Homo sapiens
Source: DSigDB
Evidence: approved drug, PubChem bioassay activity

Targets (12):
- ACHE (acetylcholinesterase (Yt blood group)): IC50 6.504 uM
- AR (androgen receptor): Ratio Potency (uM) 2.05113 uM; Ratio Potency (uM) 2.58222 uM; Potency 10.5909 uM; Potency 10.6822 uM
- CHRM2 (cholinergic receptor muscarinic 2): IC50 0.292 uM
- CYP2C19 (cytochrome P450 family 2 subfamily C member 19): IC50 1.2907 uM
- ESR1 (estrogen receptor 1): Potency 0.0005 uM; Ratio Potency (uM) 0.00115231 uM; IC50 1.121 uM
- GMNN (geminin DNA replication inhibitor): Potency 23.715 uM
- NR1H4 (nuclear receptor subfamily 1 group H member 4)
- NR3C1 (nuclear receptor subfamily 3 group C member 1): Potency 1.693 uM
- SLC6A2 (solute carrier family 6 member 2): IC50 2.098 uM
- SLC6A4 (solute carrier family 6 member 4): IC50 0.081 uM
- TDP1 (tyrosyl-DNA phosphodiesterase 1): Potency 5.3091 uM; Potency 7.4993 uM
- TP53 (tumor protein p53): Potency 3.7578 uM; Ratio Potency (uM) 6.68242 uM
